Organism: Drosophila melanogaster
Source: ChIP-Atlas target genes
Method: ChIP-seq peaks within 5 kb of the transcription start site, averaged over public experiments; at most 1,000 genes are listed

Genes ranked by mean peak score (145):
ORY, ben, Ste12DOR, su(w[a]), Rpp21, Cdc45, CG32814, CG3021, CG14630, CG11638, CG11360, SteXh:CG42398, CG12535, Corp, kl-5, FDY, spri, Gnpnat, CIA30, CG7601, CG18518, CG18063, cpo, CG34028, stol,
CG1632, aurA, Hsp70Ab, Hsp70Aa, CG3281, zyd, nAChRalpha3, CG44141, CG44140, CG9380, ida, Ubi-p63E, Sc2, Gr63a, Ccz1, Lamtor4, CG12679, SIFaR, Ste:CG33247, Ste:CG33245, Ste:CG33244, Ste:CG33239, Ste:CG33237, Ste:CG33243, Ste:CG33242,
Ste:CG33241, Ste:CG33240, Ste:CG33238, Ste:CG33236, CCY, rb, Usf, LPCAT, Cubn, CHOp24, CG42395, CG3568, CG15912, Hsp67Bc, Hsp67Ba, Hsp26, Hsp23, Hsp22, CG4461, CG4456, mRpL48, frtz, CG17660, Hsp27, SMC1,
Pp1-Y1, ND-75, Hsp68, CG6000, spn-A, sima, Rpp14b, Rpp14a, Jasper, CG7950, CG15528, l(3)04053, Ste:CG33246, CG7747, CG7369, Atg9, Maf1, Pka-R1, Mst77F, ph-p, His2B:CG33868, His2A:CG33865, His2A:CG33862, His2A:CG33850, His2A:CG33847,
His2A:CG33844, His2A:CG33841, His2A:CG33838, His2A:CG33835, His2A:CG33832, His1:CG33864, His1:CG33852, His1:CG33849, His1:CG33846, His1:CG33843, His1:CG33840, His1:CG33837, His1:CG33813, His1:CG33807, His1:CG33804, His1:CG33801, His1:CG31617, CG9826, CG3649, Usp47, DnaJ-1, CG34376, CG34288, prt, SmydA-8,
CG10254, CG10252, CG12426, spag4, Gr21a, CG3544, CG14762, CG13947, CG12499, naz, CG12538, Hsp83, CG42525, CG14966, CG14965, CG14958, OdsH, CG40198, vtd, SPoCk

Factor: SuUR (Suppressor of Under-Replication)
